microRNA set: positive regulation of nuclease activity (GO:0032075)
Species: Mus musculus
Database: miEAA, GO Annotations indirect mature

microRNAs (9):
- mmu-miR-3089-5p
- mmu-miR-1929-5p
- mmu-miR-298-5p
- mmu-miR-709
- mmu-miR-344-3p
- mmu-miR-1936
- mmu-miR-1195
- mmu-miR-344c-3p
- mmu-miR-1197-3p
